# WIPI family (WIPI)

Organism: Homo sapiens
Source: HGNC gene groups

References: PMID:25568150.

Members (4):
- WDR45 (WD repeat domain 45)
- WDR45B (WD repeat domain 45B)
- WIPI1 (WD repeat domain, phosphoinositide interacting 1)
- WIPI2 (WD repeat domain, phosphoinositide interacting 2)

Identifier: HGNC group 1568
